microRNA set: AAGCUCG
Species: Homo sapiens
Database: miEAA, miRBase Seed family mature

microRNAs (2):
- hsa-miR-99b-3p
- hsa-miR-99a-3p
